GO term: calcium ion import
Species: Xenopus tropicalis
Database: Gene Ontology annotations
Description: The directed movement of calcium ions into a cell or organelle.
Identifier: GO:0070509
Synonyms: calcium ion uptake
Parent terms: is a calcium ion transport
Child terms with annotated genes: calcium ion import across plasma membrane (20)
Aspect: biological process
Evidence codes: IBA biological aspect of ancestor; IEA electronic annotation; ISS sequence or structural similarity

Genes annotated directly (3):
- mcur1 (mitochondrial calcium uniporter regulator 1): acts upstream of or within, ISS
- micu1 (mitochondrial calcium uptake 1): acts upstream of or within, ISS
- cacna1g (calcium channel, voltage-dependent, T type, alpha 1G subunit): acts upstream of or within, IEA

Genes annotated directly: involved in, IBA (6):
- cacna1a (calcium channel, voltage-dependent, P/Q type, alpha 1A subunit)
- cacna1b (calcium voltage-gated channel subunit alpha1 B)
- cacna1c (calcium channel, voltage-dependent, L type, alpha 1C subunit)
- cacna1e (calcium channel, voltage-dependent, R type, alpha 1E subunit)
- cacna1f (calcium channel, voltage-dependent, L type, alpha 1F subunit)
- cacna1s (calcium channel, voltage-dependent, L type, alpha 1S subunit)

Further genes annotated to more specific terms (19):
- cacna1h (calcium channel, voltage-dependent, T type, alpha 1H subunit)
- cacna1i (calcium channel, voltage-dependent, T type, alpha 1I subunit)
- cat1 (calcium transporter 1)
- LOC100494817 (transient receptor potential cation channel subfamily V member 4)
- LOC101734375 (transient receptor potential cation channel subfamily V member 6)
- LOC105947301 (transient receptor potential cation channel subfamily V member 6)
- LOC116412277 (transient receptor potential cation channel subfamily V member 6-like)
- nalf1 (NALCN channel auxiliary factor 1)
- nalf2 (NALCN channel auxiliary factor 2)
- tmem123 (transmembrane protein 123)
- trpv1 (transient receptor potential cation channel, subfamily V, member 1)
- trpv2 (transient receptor potential cation channel, subfamily V, member 2)
- trpv3 (transient receptor potential cation channel, subfamily V, member 3)
- trpv4 (transient receptor potential cation channel, subfamily V, member 4)
- trpv4l (transient receptor potential cation channel, subfamily V, member 4 like, gene 1)
- trpv4l.2 (transient receptor potential cation channel, subfamily V, member 4 like, gene 2)
- trpv4l.3 (transient receptor potential cation channel, subfamily V, member 4 like, gene 3)
- trpv5 (transient receptor potential cation channel, subfamily V, member 5)
- trpv6 (transient receptor potential cation channel, subfamily V, member 6)
